# daidzein

Organism: Homo sapiens
Source: Harmonizome dataset CTD Gene-Chemical Interactions
Set type: chemical
Association: gene-chemical associations by manual literature curation
Measurement: association by literature curation

A member of the class of 7-hydroxyisoflavones that is 7-hydroxyisoflavone substituted by an additional hydroxy group at position 4'. (Chemical Entities of Biological Interest Ontology, CHEBI_28197)

Genes (79):
ABCC1 ABCC4 ABCC5 ABCG2 AHR ALPL AR BCL2 BCL2L1 CASP3 CAT CD40 CD80 CD86 CDK2 CDK4 CDKN1A CHAT CKB COMT CPT1A CREB1 CRP CYP19A1 CYP1A1
CYP1A2 CYP1B1 CYP2C9 CYP2D6 CYP2E1 CYP3A4 EGFR ELK1 ESR1 ESR2 ESRRA ESRRB ESRRG GNB1 GSR IL12B IL1B IL4 IL6 KAT5 MAPK1 MAPK3 NCOA2 NFKB1 NFKBIA
NOS2 NOS3 NR1I2 PARP1 PGR PLCB2 PNRC1 PRKCA PRKCB PRKCE PRKCG PRL PTGS2 PTK2 RELA SLC2A1 SOD2 STAT1 SULT1A1 SULT1A3 TGFB1I1 TNF TP53 UGT1A1 UGT1A10
UGT1A7 UGT1A8 UGT1A9 VCAM1

Link: http://ctdbase.org/detail.go?type=chem&acc=C004742
